Synaptic term: regulation of exocytic insertion of neurotransmitter receptor to postsynaptic membrane
Species: Homo sapiens
Database: SynGO
GO term: GO:0099145

Annotated genes (1):
- CPLX1 (complexin 1): PMID 22284181 (intacttissue, cultneuron, patchclamp, rnai)
